Set: EI24
Species: Homo sapiens
Database: Harmonizome dataset MSigDB Cancer Gene Co-expression Modules
Description: etoposide induced 2.4. This gene encodes a putative tumor suppressor and has higher expression in p53-expressing cells than in control cells and is an immediate-early induction target of p53-mediated apoptosis. The encoded protein may suppress cell growth by inducing apoptotic cell death through the caspase 9 and mitochondrial pathways. This gene is located on human chromosome 11q24, a region frequently altered in cancers. Alternative splicing results in multiple transcript variants. Pseudogenes of this gene have been defined on chromosomes 1, 3, 7, and 8. [provided by RefSeq, Feb 2014] (NCBI Entrez Gene Database, 9538)
Link: http://www.broadinstitute.org/gsea/msigdb/cards/MORF_EI24
Set type: co-expressed gene
Association: gene-gene associations by co-expression of genes across collections of microarray samples
Measurement: gene expression by microarray or RNA-seq

Genes (142):
BCAP31, RUVBL2, FAM120A, KHSRP, TM9SF2, ATXN10, XPOT, CCNB1, MTREX, VPS26A, IARS1, NDUFB3, METAP1, BUB1, SDHA, IDH3G, SSB, SSRP1, TM9SF4, DYNLL1, CALM3, RAD23A, ACTL6A, SNRNP200, XPO7,
CYCS, STARD7, EIF2S2, DKC1, DGUOK, ALG3, ATP5MC3, TMED9, GTF2A2, MLEC, EI24, TRIP13, HAX1, AARS1, DEXI, F8A1, PRDX4, YARS1, MCFD2, DNAJC11, EIF4G1, SART3, NCOR2, NUDC, LSM4,
ALG8, HDDC2, NDUFS2, TUFM, ABCF1, MRPS18B, TRAPPC3, LARP1, SSBP1, PTGES3, PSMB2, PDHB, CCT5, TCEA1, DDX19B, NDUFC1, NSDHL, VDAC1, RAC1, GARS1, ATP5PF, PRKDC, HAT1, PRPS2, NUP62,
STK24, GNB1, PPT1, BAZ1B, RNPEP, CS, SERP1, DOCK3, HSPE1, TOMM70, NCBP2, SLC1A5, AKR7A2, ESD, CCT3, VDAC3, HNRNPAB, COQ9, PPM1G, SDHB, IPO7, MTCP1, UBE2S, SCARB1, AHSA1,
TMEM106C, GLO1, CSNK2B, LYPLA1, HCCS, EPRS1, G3BP2, RTN4, VBP1, ATP5PO, SNRPA, NDUFV1, MFAP1, AFG3L2, SRSF1, GLB1, IMMT, AP2S1, ZNRD2, H2AZ1, GOT2, MDH1, RHEB, NAA10, SEC24C,
SLC3A2, RFC4, FH, GANAB, POLR2I, LSM2, MARS1, HNRNPA2B1, SOD1, HDAC2, BUB3, ZWINT, IFRD1, VDAC2, GNG5, TARS1, PRDX3
